Gene set: TG(22:1(13Z)/20:4(8Z,11Z,14Z,17Z)/18:3(9Z,12Z,15Z))
Species: Homo sapiens
Database: Harmonizome dataset HMDB Metabolites of Enzymes
Link: http://www.hmdb.ca/metabolites/HMDB51843
Set type: metabolite
Association: protein-metabolite associations by manual literature curation
Measurement: association by literature curation

Genes (34):
- APOE (apolipoprotein E)
- LIPE (lipase E, hormone sensitive type)
- CPT2 (carnitine palmitoyltransferase 2)
- APOB (apolipoprotein B)
- APOA4 (apolipoprotein A4)
- PNLIP (pancreatic lipase)
- CES1 (carboxylesterase 1)
- PNPLA3 (patatin like domain 3, 1-acylglycerol-3-phosphate O-acyltransferase)
- MOGAT3 (monoacylglycerol O-acyltransferase 3)
- CEL (carboxyl ester lipase)
- MOGAT1 (monoacylglycerol O-acyltransferase 1)
- MTTP (microsomal triglyceride transfer protein)
- CD36 (CD36 molecule (CD36 blood group))
- CPT1A (carnitine palmitoyltransferase 1A)
- SLC27A1 (solute carrier family 27 member 1)
- LPL (lipoprotein lipase)
- CPT1B (carnitine palmitoyltransferase 1B)
- MOGAT2 (monoacylglycerol O-acyltransferase 2)
- P4HB (prolyl 4-hydroxylase subunit beta)
- DGAT1 (diacylglycerol O-acyltransferase 1)
- CETP (cholesteryl ester transfer protein)
- APOC3 (apolipoprotein C3)
- PNPLA4 (patatin like domain 4, phospholipase and triacylglycerol lipase)
- PNLIPRP1 (pancreatic lipase related protein 1)
- LIPA (lipase A, lysosomal acid type)
- PLB1 (phospholipase B1)
- APOA5 (apolipoprotein A5)
- LIPG (lipase G, endothelial type)
- DGAT2 (diacylglycerol O-acyltransferase 2)
- LIPC (lipase C, hepatic type)
- PNLIPRP2 (pancreatic lipase related protein 2 (gene/pseudogene))
- LIPF (lipase F, gastric type)
- APOA1 (apolipoprotein A1)
- MGLL (monoglyceride lipase)
